Organism: Gallus gallus
Source: Gene Ontology annotations
Aspect: biological process
Evidence codes: IBA biological aspect of ancestor; IEA electronic annotation

Genes annotated directly (3):
- LOC107050879 (kinesin heavy chain): involved in, IEA
- SLC9A3R1 (SLC9A3 regulator 1): involved in, IEA
- SYNE2: involved in, IBA; IEA

Genes annotated directly: involved in, IBA (10):
A0A8V0XSA0, DCTN1, DYNC1H1, LMNA, LMNAL, LMNB1, LMNB2, SYNE3, TACC2, TACC3

Further genes annotated to more specific terms (7):
PCM1, TMEM201, ACTR1A, SUN2, DCTN2, HOOK3, SUN1

GO term: nuclear migration
The directed movement of the nucleus to a specific location within a cell.
Identifier: GO:0007097
Synonyms: establishment of position of nucleus; nuclear movement; nuclear positioning; nucleus migration; nucleus positioning; positioning of nucleus
Parent terms: is a intracellular transport; is a nucleus localization; is a establishment of organelle localization
Child terms with annotated genes: interkinetic nuclear migration (2); nuclear migration along microtubule (5); nuclear migration along microfilament (1)
